Organism: Drosophila melanogaster
Source: Alliance of Genome Resources curated wild-type expression

Genes expressed here (1):
- ple (pale): (adult stage, in situ reporter) PMID:25535793; (adult stage, in situ reporter) PMID:27441388; 1 more

Structure: MB-alpha' neuron of the dopaminergic PPL1 cluster
PPL1 neuron whose main axon innervates the tip of the mushroom body alpha' lobe (segment 3) (Mao and Davis, 2009; Aso et al., 2014; Li et al., 2020). A fiber also crosses the midline to innervate the contralateral alpha' lobe tip (Mao and Davis, 2009; Li et al., 2020). Most of its dendritic arborizations are found in the superior intermediate and lateral protocerebrum, with a smaller amount in the superior medial protocerebrum and lateral horn (Aso et al., 2014). There is one neuron of this type in each hemisphere (Aso et al., 2014; Li et al., 2020) and it develops from the CP3 (DL2) neuroblast during larval development (Ren et al., 2016).
Identifier: FBbt:00110321
Synonyms: PPL1-04; PPL1-alpha'3; PPL104
Parent terms: is a secondary neuron; is a adult lateral horn output neuron; is a mushroom body PPL1 neuron; is a adult DL2 lineage neuron
